# INSR

Organism: Homo sapiens
Source: miEAA, miRTarBase mature

microRNAs (4):
- hsa-miR-15b-5p
- hsa-miR-195-5p
- hsa-miR-26b-5p
- hsa-miR-7108-3p
